Organism: Drosophila melanogaster
Source: FlyEnrichr library GO Biological Process GeneRIF
Set type: genes linked to the term through PubMed papers that mention both

Genes (15):
- kay (kayak)
- vas (vasa)
- sgg (shaggy)
- piwi (P-element induced wimpy testis)
- Nbr (Nibbler)
- shot (short stop)
- Stat92E (Signal-transducer and activator of transcription protein at 92E)
- Ptp61F (Protein tyrosine phosphatase 61F)
- brm (brahma)
- osk (oskar)
- cup (cup)
- mir-980 (mir-980 stem loop)
- Rbfox1 (RNA-binding Fox protein 1)
- grk (gurken)
- Acf (ATP-dependent chromatin assembly factor large subunit)

Gene set: germarium-derived oocyte differentiation (GO:0030706)
